Transcription factor: ZNF628 (zinc finger protein 628)
Species: Homo sapiens
Database: ChEA3 tissue library, heart
Content: genes co-expressed with the factor in samples of this tissue

Co-expressed genes (300):
MRPL55, WBP1, PUS1, ARIH2OS, CTD-2554C21.1, CYB5D2, DBP, B9D1, CSKMT, HMGN1P14, RANBP1, ZNF324B, C12orf57, RP11-478C6.1, SEMA4A, GBP1P1, SEPTIN1, NEK8, MTND5P12, ABCB5, PPM1N, MAGED4, ADRB2, UST, AD000671.6,
CLDND2, SCRT1, SETP5, SCUBE2, CTD-2006C1.13, RETN, PMS2P7, IL32, CTC-454I21.3, RBMX, RFESD, RP11-475E11.9, SLC9B1, ANKRD34A, C2CD4B, UBAP2, TAF1L, RP11-701H24.9, SEPTIN7P9, EIF4A2, H2BC6, ZGPAT, AC004980.7, SNHG33, TNFSF9,
LNP1, H4C15, AC104389.1, RP11-43P5.1, C19orf48P, AHSP, TOR2A, DNAJB5P1, SUMO2P17, SMIM11B, PCNX2, SDR42E2, DDX39B, ABCF3, NOP58, PMS2P2, LEKR1, RP11-618P17.4, CMB9-22P13.1, RP11-578F21.6, ETV2, RP11-93O17.2, H2AC25, IP6K2, H2BC15,
BOLA1, RNF43, AC004386.4, PMS2P1, MISP, DUSP15, H3C10, ZNRD2, TUBA5P, TMEM45B, CCNB3, H2BC8, PROCA1, TRO, LPXN, RP11-358L22.2, RP11-154D6.2, RP11-628J14.1, ZSCAN23, RP11-540D14.8, PEX39, CDKL1, BLTP3A, DKC1, HES1,
IHO1, CHST5, AGTR2, RPL7AP64, BIN3, TNFSF13B, C19orf81, HELZ2, UBTFL11, H4C16, MRPL37P1, SNHG32, RPS2P45, CD69, GPR35, CHUK, DNAJB12, ST20-MTHFS, NAP1L5, ZNF547, GDF9, P2RY13, ARHGEF40, RP11-354K4.1, RPL7P9,
CDPF1, NDUFS7, EIF1AX, H3C6, MTHFD2P1, CATIP, KRT20, MRPS28, SUGP1, QRICH1, CHST8, PABIR3, CDNF, KLHL35, PXT1, RP11-196G11.1, GPR21, C17orf67, CCDC142, HIGD2B, CCDC134, USF1, CTD-2192J16.24, IL23A, SLC60A2P1,
ACTL10, TTC33, CCT6B, RASD1, WDR74, SFXN5, CTD-3105H18.16, SLU7, CCAR1, GPR85, RPL14P1, IGKV3D-15, SI, PPFIA3, PTGES3L-AARSD1, COX7C, PMS2CL, LINC03042, BRD2, H2BC21, CTD-2370N5.3, ZBED8, EPB42, H2AC17, AL358852.1,
HES5, AC003682.17, ZNF821, SLC16A14, RP11-79P5.10, ING1, C2, GUCA2A, SLC26A3, CEACAM7, MUC2, MINDY4, MUC17, ALPI, RP11-468E2.6, MTND2P5, RBM14-RBM4, ZC2HC1C, CEP83, REXO1L12P, MALRD1, PHB2, RHOXF2B, H3C8, CCNK,
SLC23A1, ZNF599, TMIGD1, FAM221B, H2BP2, H4C11, TRIM40, SOX3, PIGR, ZNF586, MS4A10, ANKRD37, PTPRR, METTL14, H2BC12L, RP11-729L2.2, TTC39C, RP4-559A3.7, CLCA1, CEACAM5, ANAPC15, CICP19, PDCD7, H4C9, C19orf73,
MFSD8, RP11-211G3.2, AL022578.1, CA15P2, RP11-178C3.8, EMX2, DNAI7, LIMS4, DNM1P28, TMEM253, RP5-1092L12.2, UBTFL9, RP11-51L5.7, CCDC90B, RP11-108O10.8, AC074367.1, FASTKD4, AQP8, RP11-114H7.1, ATRAID, SLC35G6, RP11-290P14.2, RPL26P30, RPL35P2, RMND5B,
H2BC7, HNRNPA1P12, ID1, ACTRT3, DNAJC17, CTC-487M23.8, SLC7A9, ID2, GADD45B, HYAL3, POP4, C18orf32, RAB4B-EGLN2, RP11-407P2.1, TRMT10A, C10orf62, SPPL2B, KRT10-AS1, OXSM, HSD17B7P2, RP4-569D19.5, HSPE1P19, RP13-395E19.4, TAFA2, COG8,
CTC-325H20.7, FAM110B, AC004158.1, IGHV4-59, NDUFA2, ADGRF3, TPT1P4, ELAVL3, BIN2P2, RDH11, DNAAF3, PSG2, TMEM86A, TP53TG5, MTHFR, RAD51AP2, NUDT13, POLR2G, PPP1R3G, ZNF830, CCDC89, C11orf91, U2AF1L4, LGALS4, CDHR2
